Organism: Homo sapiens
Source: Harmonizome dataset HMDB Metabolites of Enzymes
Set type: metabolite
Association: protein-metabolite associations by manual literature curation
Measurement: association by literature curation

Genes (34):
- PNLIP (pancreatic lipase)
- CPT2 (carnitine palmitoyltransferase 2)
- LIPG (lipase G, endothelial type)
- CEL (carboxyl ester lipase)
- PNPLA3 (patatin like domain 3, 1-acylglycerol-3-phosphate O-acyltransferase)
- PNLIPRP1 (pancreatic lipase related protein 1)
- LIPF (lipase F, gastric type)
- LPL (lipoprotein lipase)
- DGAT1 (diacylglycerol O-acyltransferase 1)
- P4HB (prolyl 4-hydroxylase subunit beta)
- LIPA (lipase A, lysosomal acid type)
- APOA5 (apolipoprotein A5)
- PNLIPRP2 (pancreatic lipase related protein 2 (gene/pseudogene))
- CPT1B (carnitine palmitoyltransferase 1B)
- CD36 (CD36 molecule (CD36 blood group))
- MOGAT2 (monoacylglycerol O-acyltransferase 2)
- CETP (cholesteryl ester transfer protein)
- APOB (apolipoprotein B)
- CPT1A (carnitine palmitoyltransferase 1A)
- PLB1 (phospholipase B1)
- APOA4 (apolipoprotein A4)
- MGLL (monoglyceride lipase)
- SLC27A1 (solute carrier family 27 member 1)
- MOGAT1 (monoacylglycerol O-acyltransferase 1)
- LIPC (lipase C, hepatic type)
- MOGAT3 (monoacylglycerol O-acyltransferase 3)
- APOA1 (apolipoprotein A1)
- CES1 (carboxylesterase 1)
- PNPLA4 (patatin like domain 4, phospholipase and triacylglycerol lipase)
- APOE (apolipoprotein E)
- MTTP (microsomal triglyceride transfer protein)
- APOC3 (apolipoprotein C3)
- DGAT2 (diacylglycerol O-acyltransferase 2)
- LIPE (lipase E, hormone sensitive type)

Gene set: TG(20:1(11Z)/20:4(8Z,11Z,14Z,17Z)/18:2(9Z,12Z))
Link: http://www.hmdb.ca/metabolites/HMDB50779
